Organism: Macaca mulatta
Source: Gene Ontology annotations
Aspect: biological process
Evidence codes: IBA biological aspect of ancestor; IEA electronic annotation

Genes annotated directly (3):
- BRSK1 (BR serine/threonine kinase 1): involved in, IEA; IBA
- CDC25A: involved in, IEA; IBA
- TPD52L1 (TPD52 like 1): involved in, IEA; IBA

Genes annotated directly: involved in, IEA (17):
- FBXL15 (F-box and leucine rich repeat protein 15)
- ARPP19 (cAMP regulated phosphoprotein 19)
- CCNY (cyclin Y)
- NES (nestin)
- FOXM1 (forkhead box M1)
- USP22 (ubiquitin specific peptidase 22)
- PLK1 (polo like kinase 1)
- KDM8 (lysine demethylase 8)
- FBXL7 (F-box and leucine rich repeat protein 7)
- MASTL (microtubule associated serine/threonine kinase like)
- PLCB1 (phospholipase C beta 1)
- USH1C (USH1 protein network component harmonin)
- UBE2A (ubiquitin conjugating enzyme E2 A)
- TAF2 (TATA-box binding protein associated factor 2)
- LATS1 (large tumor suppressor kinase 1)
- CHEK2 (checkpoint kinase 2)
- CCNA2 (cyclin A2)

Genes annotated directly: involved in, IBA (6):
- CDC25B
- CDK10 (cyclin dependent kinase 10)
- CDK3 (cyclin dependent kinase 3)
- CDK4 (cyclin dependent kinase 4)
- CDK6 (cyclin dependent kinase 6)
- NEK2 (NIMA related kinase 2)

Genes annotated directly: involved in, IBA; IEA (4):
BRSK2 CDC25C CDK1 CDK14

GO term: G2/M transition of mitotic cell cycle
The mitotic cell cycle transition by which a cell in G2 commits to M phase. The process begins when the kinase activity of M cyclin/CDK complex reaches a threshold high enough for the cell cycle to proceed. This is accomplished by activating a positive feedback loop that results in the accumulation of unphosphorylated and active M cyclin/CDK complex.
Identifier: GO:0000086
Synonyms: mitotic G2/M transition
Parent terms: is a mitotic cell cycle phase transition; is a cell cycle G2/M phase transition
